Organism: Homo sapiens
Source: DGIdb

Targets (5):
- AKT1 (AKT serine/threonine kinase 1): inhibitor; ClearityFoundationBiomarkers, ClearityFoundationClinicalTrial, TdgClinicalTrial
- AKT2 (AKT serine/threonine kinase 2): inhibitor; ClearityFoundationClinicalTrial, TdgClinicalTrial
- AKT3 (AKT serine/threonine kinase 3): inhibitor; ClearityFoundationClinicalTrial, TdgClinicalTrial
- CTNNB1 (catenin beta 1): JAX-CKB
- NFE2L2 (NFE2 like bZIP transcription factor 2): DTC

Compound: TRICIRIBINE
